uterine disease
Homo sapiens, Harmonizome dataset DISEASES Text-mining Gene-Disease Association Evidence Scores

A female reproductive system disease that is located_in the uterus. (Human Disease Ontology, DOID_345)

Set type: disease
Association: gene-disease associations from automated text-mining of biomedical literature
Measurement: association by text-mining

Genes (761):
SERPINH1, F5, CSH1, AFP, IL6, CSH2, PGF, CXCL8, APEH, CRP, IL1B, MTHFR, SLC26A3, KCNJ1, CPVL, F2, SLC12A1, STRADA, SRPX2, TLR4, TNF, CLCNKB, PAPPA, LGALS1, PROS1,
SERPINC1, HP, HPR, AQP8, IL1A, BSND, TLR2, GLS2, FLT1, CD79A, AQP3, PSG8, IFI30, CD4, LNPEP, OR10T2, NUDCD2, AQP9, MMP8, PSG9, TCEAL4, F3, ACE, OR4F29, FN1,
PTGS2, INS, OR2T33, IGF1, OXTR, HHLA1, NOTCH1, DSPP, GNRH1, OR10R2, CD3E, SPAG5, LY96, MYL7, REN, AGT, OR10K1, MMP9, PKHD1, ALB, OR10K2, PTGES, GOT1, HSDL1, AQP1,
GOT2, TLR1, FLNB, GCM1, FLNA, CDKN1C, CXCL10, BRWD3, EHD4, POF1B, FUCA2, DEFA1B, DEFA1, ZDHHC15, PTGES3, ESX1, F7, DIS3L2, TFPI2, GPC3, IGSF3, NEXMIF, LTF, NCAM1, DRAM1,
TLR6, BZW1, PTER, HES2, CNTN3, GZMK, INSL4, FLAD1, APOH, SLC12A3, SULT1B1, PGR, ZNF711, IGFBP1, ALPP, ALPG, ALPL, S100A12, PROZ, CRHR1, CD68, LEP, S100A9, PKIB, FOXP3,
OR6B2, MTMR14, ANGPT2, IL1RN, FUCA1, TMEM245, IGFBP2, GGCT, CITED1, LIG3, ALG8, SCARA5, PRL, FARSA, EBAG9, NOS3, CRH, ITM2A, ALG12, THBD, TIMP1, FGR, MMP1, NDUFA12, GBE1,
SLPI, ESR1, IGF2R, MAPK10, SDC1, PROM2, ELANE, DLX3, CDKN2A, MPO, RENBP, S100A8, SHOC2, MTM1, CAB39, MNX1, MAGT1, PLEK2, KAT8, NPPA, SFTPC, TEF, TLR5, ENTREP3, CXCL5,
FGF10, HPGD, SLC25A5, DGKB, HLA-C, CD300A, DDHD2, GGT1, IPO13, ARHGEF2, CCL2, CCL8, PLAGL1, ACSM2A, ALLC, RAB3D, OR5K2, PSTPIP2, ZMPSTE24, PLA2G1B, ARRB1, MTHFD1, VEGFA, CFAP74, BMP4,
SLAMF7, TSEN54, BNC2, IL10, BCS1L, AGER, DUSP9, HPCAL1, TNNT1, HMGB1, EDN2, PGRMC2, MATN1, FOXRED1, MGAM, TIRAP, MAMLD1, AQP11, PKD1, TLR9, BCAS3, TNFRSF4, LYZ, HRAS, KCTD11,
HLX, G6PC1, DIS3, CXCL9, SLC67A1, SLC16A4, PRRC2A, AGO2, ADM, TMEM216, EHF, CHRNG, GP6, MYO5B, PLG, SFTPB, UTF1, SLC25A6, F8, CCL4, MTOR, CCL3, MAGEE1, NOS2, CD209,
IRAK2, GP5, RRS1, SLC38A1, LAX1, PIGR, EFNA2, EFNA1, CD163, TNC, HBD, S100A14, GNPTG, KCNJ12, SUCLG2, DEFB104B, CNN1, FOSL2, FGFR3, HOXB6, GPX1, CCN2, F12, PRKAA2, GPLD1,
MYO1E, OVGP1, LPP, SLC38A2, PHLDA2, NEB, BGN, TBX4, TMEM70, TFPI, GNLY, SPRR3, TH, CD83, NDUFS7, AKT1, DEFB103A, C11orf40, RXFP1, TP53, PRKAA1, MSI2, CXCL1, ACTB, GPX5,
ACHE, WDFY2, GPX4, CLMP, DACT3, RHD, PTGER2, LDB3, TREM1, SHH, ARR3, CYP1A1, MIXL1, SEMA5A, PEPD, SERPINA10, LBP, LARS1, PXDN, CASP3, MKI67, ICAM1, DEFB103B, HLA-G, ACTG1,
ANXA2, FEZF1, EFNB2, KLF11, GIN1, CAT, CALB2, MCM7, LXN, PEX10, MCM2, DEFA5, POLB, TOP2A, PIWIL1, HSP90AB1, PAX2, SLC16A3, THEM4, GRAP2, BIRC5, PTGIS, COL5A2, CRTAP, P3H1,
DAP, VEGFC, HSPA4, SERPINB2, COL5A1, FEZF2, CAPNS1, TNXB, CD86, TNXA, PLA2G10, SERPINA9, FBN1, ITGAL, CSPG5, PLOD1, ATAD2, MTX1, TAGLN, RIPK2, FBXO42, GPX3, SLC43A2, MIB2, ADD3,
PTGES2, PDZK1, NCS1, LMNB1, DPEP1, CSTA, SIX2, HRC, SELPLG, STIL, POU2F3, SETD1A, SZRD1, PPP1R14A, GAN, ADAMTS4, MAD2L2, COL3A1, IGLV5-52, MKS1, SLC25A16, ADD2, TBX22, HLA-DQB1, YME1L1,
GLE1, TMEM67, PER2, KLK8, PHB2, RHCE, SEMA6C, MYLK, DIO3, DCN, ASCL2, CPN1, ABCB7, AKAP13, ABCC9, GPR83, STAT2, C1QTNF12, CSF1R, NPTXR, NGF, IL1R2, SERPINF2, FGFBP1, DLX4,
MITF, TSPO, HOXA4, PROK1, MAP1LC3B, SLC2A6, NDUFS4, GRHL1, KLK7, RBM15, ACTA2, IL18BP, BRD2, CKMT1A, HSPG2, PLA2G2A, PFKL, F2R, PKD1P6, CKMT2, CEACAM1, TMSB4X, MARK2, AK6, PNP,
MX2, DHX9, LORICRIN, CKMT1B, CLDN11, CBR1, ISG20, CX3CR1, TYMS, PADI4, KLHL27, LST1, PEBP1, YBX1, RERE, ARRB2, FPGS, PRLR, IFIH1, PER1, PTGER4, PTGIR, PRDX6, B3GAT1, UCN3,
ANGPT1, IFNG, NEUROD1, KLRG1, BTC, ATP1A1, LY75, NME1-NME2, CANX, LMNA, ACE2, CKB, CD276, ITGB1, TXNL4B, PTHLH, CYP19A1, CCL5, SIRPA, HSPD1, TIE1, SELL, GDNF, CCNE1, DHCR7,
TTR, STK11, EPHB4, SLN, PAFAH1B1, SLC2A1, NME2, EFEMP2, VRK1, ABCA12, TBX1, ARSL, GYPC, SPTB, ARSH, PTGFR, MEOX2, IL1R1, FOXF1, ERCC6, HES4, HSD17B4, ACTA1, DCT, SERPINE1,
POU3F4, TBX2, PTPN11, TREH, DCTD, PPARGC1A, FSTL3, MED1, DBH, MIRLET7D, GUSB, PIR, PCK2, SLC6A6, DPAGT1, DFFA, HNF1B, PRSS8, TCOF1, HSD17B3, LGALS13, LIPE, ULBP2, TALDO1, SOCS5,
ORM1, PIGF, FBLN5, NAGA, RET, CYP26A1, TEK, CYGB, COL2A1, PARVA, WRN, PLOD2, HSD3B2, PAX4, HLA-E, MOGS, CDC37, BDNF, EPHA2, COL1A1, MCAM, NGFR, PPARGC1B, SLC16A2, SLC19A1,
SRC, HOXD13, CXADR, RGS5, PSIP1, PIDD1, PRKCA, MKKS, CSAD, TMBIM4, PAX3, RYR1, SERPINA7, CORIN, ADAMTS2, DYNLRB1, IRAK3, COX5A, ROCK2, IL18, PFKFB3, NRF1, BRD4, NR0B1, BSG,
NTRK2, PCK1, ST3GAL4, TSPY10, TSPY3, BHMT, SOCS3, PTGS1, HOXB7, KIF1B, SHOX, WDR20, AP1M2, NPHS1, HPSE, LAMP1, GREM2, CA5B, PRIMA1, PGLYRP1, UBA52, ATG16L1, TAS1R1, MEPE, TBXA2R,
CA2, CSF2RA, VWF, GPT, COL1A2, CDX1, SCNN1G, ACKR5, AP2M1, PPT1, CXCL11, NNAT, FBXL20, CHD7, RNF112, FUS, KRT5, ACOT13, INTS11, BIN1, CAMK2B, ZFYVE9, SAMD11, ROCK1P1, CD244,
CD14, HLA-B, PROC, PRDM1, CDK11A, ITGB4, TXN, AMPH, MTR, CAMP, TJP1, MX1, STAR, EPAS1, PEG3, HMOX2, KRT18, CFI, ESR2, RAMP2, ROCK1, SLC2A9, PPIG, TPM3, IGF2,
NR1H3, FOXO1, MAP2K1, SFRP4, PRF1, DLK1, ASPH, BBS1, KCNJ13, HOXA10, IFNAR1, ITGA6, HBB, AGA, NDUFS3, FGFR2, CALM3, CALM2, EGFR, NRP2, SMAD2, CALM1, NDUFAB1, NUMBL, SLC17A5,
PKM, MYRF, UBR5, VASP, B2M, CBS, IL33R, WNT1, BECN1, IGFBP3, CFLAR, EXTL3, EIF2AK3, IFNAR2, PDX1, TYMP, AKR1C3, IRAK1, TSC1, FLT4, SRY, SGCE, SPI1, PPARG, CNP,
CXCR1, ATRX, SOCS2, PROCR, TNNT2, PEG10, GAS6, PLAU, PLIN1, CHRFAM7A, FBP1, STS, ADK, CASP6, PRDM2, CRHR2, RARB, CCNB1, SLC5A7, PIK3CG, HLA-DMA, H2BC26, MMP7, H2BC18, HEXD,
CKM, H2BC1, H2BC9, H2BC5, FMN1, SOD2, FDPS, SOS1, DNASE1, MBP, CSN1S1
